Set: SMAD4 21741376 ChIP-Seq ESCs Human
Species: Homo sapiens
Database: Enrichr library ChEA 2022
Study: PMID:21741376
Set type: target genes near binding peaks of a transcription factor in ChIP experiments
Resource: https://maayanlab.cloud/chea3/

Genes (1595):
AAGAB, AAMP, AARS2, ABCA5, ABCB6, ABCC12, ABCC8, ABHD15, ABHD5, ACAN, ACAP3, ACHE, ACOT7, ACTB, ACTR2, ACVR1C, ACVR2B, ADAP1, ADAR, ADCY3, ADCY7, ADCY9, ADD1, ADD2, ADM,
ADORA3, ADPGK, ADRA1D, ADRA2C, ADRM1, ADSL, AFF4, AFG3L2, AGFG2, AGPAT3, AGRN, AGT, AHCTF1, AIF1L, AIFM2, AJAP1, AK3, AKAP12, AKR1B1, AKTIP, ALDH2, ALDH6A1, ALOX12B, ALOX15B, ALPL,
ALPP, AMPD3, AMPH, ANGPT1, ANGPT4, ANGPTL2, ANKDD1A, ANKIB1, ANKRD12, ANKRD34B, ANKRD44, ANKRD6, ANXA11, AP1B1, AP2A2, AP2B1, AP3B2, AP3M2, APAF1, APCDD1, APEH, APH1B, APOA4, APOBEC3A, APOBEC3C,
APOD, APOL2, AQP12B, AQP9, ARG2, ARHGAP11B, ARHGAP19, ARHGAP26, ARHGEF16, ARHGEF18, ARHGEF7, ARID1A, ARID5B, ARL1, ARL4A, ARL4C, ARL5A, ARL5B, ARMC10, ARMC8, ARRDC2, ARSD, ARTN, ASAH1, ASAP1,
ASAP3, ASB16, ASCL1, ASGR1, ASNS, ASPA, ASPG, ASPRV1, ASS1, ATAD1, ATG3, ATL2, ATL3, ATOH7, ATP1A1, ATP1B2, ATP2A2, ATP2B4, ATP6V0A1, ATP8B2, ATP8B3, ATR, ATRNL1, ATXN2, ATXN2L,
ATXN7L1, ATXN7L3, AWAT2, AZI2, AZIN1, B3GNT3, B3GNT5, B3GNT7, B4GALNT4, B4GALT1, BAMBI, BANP, BCAR3, BCOR, BCORL1, BEND6, BEST4, BHLHE40, BID, BIN1, BLM, BMP8A, BMPER, BNIP3L, BPHL,
BRAP, BRD2, BRD4, BRD7, BRIP1, BSDC1, BTBD2, BTG1, C1GALT1, C1QBP, C1QL2, C1R, C1S, C2CD3, C8A, CA1, CA12, CABP7, CACNA1E, CACNA1I, CACNA1S, CACNA2D4, CADM1, CALB2, CALD1,
CALM2, CALM3, CAMK1D, CAND2, CAPG, CAPN1, CAPZA1, CAPZB, CARD10, CARD8, CARHSP1, CASP14, CASZ1, CAV3, CBL, CBLN1, CCDC12, CCDC149, CCDC18, CCDC27, CCDC73, CCDC85C, CCDC93, CCKBR, CCM2,
CCNH, CCNYL1, CCR6, CD1D, CD2, CD276, CD320, CD36, CD9, CDC42BPG, CDC6, CDCA7L, CDCP1, CDKAL1, CDKN2C, CDRT15, CDYL, CEL, CELF5, CEP97, CER1, CERK, CHD5, CHI3L1, CHMP1B,
CHRNA5, CHRNA9, CHST12, CHST13, CHST15, CHST2, CHST3, CHST8, CHSY3, CIDEA, CIITA, CIRBP, CKAP5, CKM, CLC, CLCNKB, CLDN12, CLDN22, CLEC10A, CLEC4M, CLGN, CLK4, CLVS1, CMPK2, CNN3,
CNOT10, CNOT3, CNTNAP1, COBL, COG2, COG3, COL13A1, COMMD4, COMMD5, COQ6, CORO7, COX11, CPAMD8, CPEB3, CPLX1, CPNE9, CPVL, CPZ, CREB1, CRIPTO, CRISPLD2, CSF3R, CSRNP1, CTCFL, CTNNB1,
CTR9, CTSH, CTTN, CTU1, CUL1, CUL4A, CXCL14, CXCR2, CXXC5, CYB5R1, CYP20A1, CYP26C1, CYP2R1, CYP39A1, CYP7B1, CYTH2, DACT2, DAND5, DBX1, DCAF15, DCD, DCDC1, DCP2, DCTN1, DCTN6,
DDB1, DDB2, DDR1, DDRGK1, DDX54, DEFB118, DEFB123, DEFB132, DEGS1, DENND1A, DENND2A, DENND5B, DEXI, DGCR6L, DGKI, DGKZ, DHRS12, DHRS7, DHRS7B, DHRS9, DIO3, DISP1, DLG1, DLGAP2, DMAP1,
DMC1, DMRTB1, DNAH14, DNAH17, DNAJB2, DNAJC10, DNAJC5B, DNLZ, DNMT3A, DOC2A, DPY19L1, DPY19L4, DPYSL2, DPYSL3, DRG1, DSCAM, DUOX1, DUSP14, DUSP16, DUSP26, DYM, DYNLT1, DYRK4, EBF2, EDIL3,
EEFSEC, EEPD1, EFNA3, EGF, EGLN2, EGLN3, EIF1B, EIF3A, EIF3L, EIF4E, ELAVL2, ELAVL3, ELOVL7, ENAH, ENGASE, ENOSF1, ENPP6, ENTPD7, EOMES, EPC2, EPHB4, EPS15L1, EPSTI1, ERBB3, ERG,
ERGIC1, ERGIC3, ERMP1, ETV5, EXO1, EXOC6B, EXOSC2, EXOSC3, EXT1, EXTL1, EYA2, FABP1, FADD, FAF2, FAIM2, FAM107A, FAM163A, FAM169A, FAM171A1, FAM184A, FAM193A, FAM43A, FAM53A, FAM53B, FANCG,
FAT2, FBN2, FBXL4, FBXO16, FBXO22, FBXO28, FBXW2, FBXW9, FCER1A, FCGBP, FCGR2B, FCGR2C, FCHO2, FCN2, FDFT1, FEM1C, FERMT3, FEV, FFAR3, FGD5, FGF1, FGF8, FGFBP3, FGFR2, FICD,
FIS1, FKBP10, FKBP6, FLRT1, FLYWCH1, FNTA, FOXA2, FOXC1, FOXK1, FOXM1, FOXN3, FOXN4, FOXP1, FOXQ1, FPGS, FRAS1, FRAT1, FRMPD1, FYRD1, FZD2, FZD7, FZD8, FZD9, FZR1, GAD2,
GADD45B, GADD45GIP1, GALNT1, GALNT12, GALR1, GAMT, GANAB, GAP43, GAPT, GAS1, GATA2, GATA3, GATA5, GATA6, GBP5, GCC2, GCNT2, GDF11, GDNF, GEMIN6, GFM1, GHSR, GIMAP6, GJA10, GJA9,
GJC3, GLIS1, GLT6D1, GNAI2, GNAL, GOLGA1, GOLGA6A, GOLGA6L10, GOLGA7B, GP5, GP6, GPC4, GPD1, GPHA2, GPHB5, GPNMB, GPR142, GPR157, GPR162, GPR171, GPR21, GPR26, GPR31, GPR35, GPR37,
GPR39, GPR55, GPR68, GPR83, GPR84, GPSM2, GPSM3, GRB7, GREB1, GRHL1, GRHL2, GRHL3, GRIN1, GRK6, GRM1, GRM4, GTF2H1, GTSF1, GTSF1L, GUCA2B, GUCY2D, HAT1, HBEGF, HBS1L, HDAC2,
HDAC3, HDAC5, HDLBP, HEBP1, HEBP2, HECTD2, HECW1, HELT, HERPUD2, HES2, HES4, HES7, HEXB, HIVEP2, HK1, HK2, HKDC1, HLA-C, HMBS, HMGA2, HNRNPH1, HNRNPL, HNRNPR, HOMEZ, HOPX,
HOXA1, HOXA3, HOXB1, HPCAL4, HRH1, HRH2, HRNR, HS3ST3A1, HS3ST5, HSBP1, HSD3B2, HSD3B7, HSF1, HTR1D, HTR1E, HTR2B, HTR7, HTRA3, HUS1B, ICAM1, ICAM2, ICAM4, ICOS, ICOSLG, IDH3G,
IER3IP1, IFNG, IFNGR1, IFNK, IFT88, IGF1, IGF2BP2, IGF2BP3, IGSF21, IGSF3, IKBKB, IKZF5, IL17A, IL17RD, IL1B, IL21R, IL6R, IMPA2, IMPG2, ING5, INTS12, INTS8, IP6K1, IPO8, IQGAP2,
IQSEC1, IRF2BP1, IRX5, ISCA2, ISG20, ISYNA1, ITCH, ITGAE, ITGB4, ITGB6, ITSN2, JAK2, JAKMIP1, JMJD1C, JMY, JPH1, JRK, JUND, KANK2, KAZALD1, KBTBD12, KBTBD2, KCMF1, KCNC3, KCNJ15,
KCNJ16, KCNK1, KCNMA1, KCNN1, KCNN2, KCNN3, KCNT1, KCTD1, KCTD13, KDM2A, KDM3A, KDM5B, KDM6B, KEAP1, KIAA0232, KIAA0513, KIAA1614, KIAA1671, KIAA1755, KIAA1958, KIF16B, KIF23, KIF24, KIF25, KIF26A,
KLF10, KLF2, KLF5, KLHDC2, KLHDC7A, KLHL14, KLHL18, KLHL29, KLHL31, KLHL35, KLHL8, KMO, KNDC1, KNTC1, KPNA5, KREMEN1, KREMEN2, KRI1, KRT17, KRT18, KRT2, KRT33B, KRTAP4-1, KRTAP4-2, KRTAP8-1,
KRTAP9-2, KRTAP9-9, LAMA5, LAPTM4B, LARP1, LARS2, LATS1, LBX1, LCE1A, LCK, LDB1, LDB3, LDLR, LEKR1, LETM2, LFNG, LGALS12, LGALS7, LGALS9, LHFPL5, LHPP, LHX1, LHX3, LILRA2, LIMA1,
LIMD1, LIN9, LMCD1, LMF1, LMTK3, LNPEP, LONP2, LONRF2, LOXL4, LPAR6, LPIN2, LRFN4, LRP6, LRRC20, LRRC37A, LRRC41, LRRC4B, LRRC8B, LRRFIP1, LRRK2, LRRN1, LRSAM1, LRTM1, LSM11, LTF,
LY6G5C, LY9, LYPD3, LZTS1, MAB21L1, MAFK, MAGEA6, MAGEF1, MAGEL2, MAN2B1, MAP1LC3C, MAP2K1, MAP2K2, MAP3K10, MAP3K13, MAP3K4, MAP3K8, MAP4K2, MAP6D1, MAP7, MAPK1, MAPK4, MAPK8IP1, MAPK9, MAPKAP1,
MAPRE3, MAPT, MARCO, MARVELD3, MASP1, MAST3, MAZ, MBIP, MBOAT2, MBTPS1, MCHR1, MCM5, MCOLN2, MDH2, MED25, MEGF9, MEIS1, MESP1, METAP2, MFNG, MFSD1, MFSD6, MFSD8, MGAT1, MGRN1,
MINK1, MKLN1, MKX, MLF2, MLLT10, MLYCD, MMP2, MMP28, MMRN2, MN1, MND1, MNX1, MORC3, MPHOSPH10, MPND, MPP4, MPST, MRGPRF, MRM1, MRPL14, MRPL15, MRPL37, MRPL51, MRPS18A, MRPS6,
MRPS9, MS4A15, MSI1, MST1R, MT3, MTHFD1L, MTHFD2, MTHFR, MTIF2, MTMR1, MTRR, MUC13, MUC17, MUCL1, MUL1, MXRA5, MXRA7, MYADM, MYBL2, MYBPC3, MYH14, MYH3, MYH9, MYL10, MYL12A,
MYL3, MYLK, MYLK2, MYO16, MYO18B, MYO6, MYO7A, MYO9B, MYOD1, MYOG, MYOZ3, N4BP2L1, NAA25, NAGLU, NAT10, NAV2, NBEA, NBN, NBPF1, NCAPG2, NCCRP1, NCF2, NCOA7, NCS1, NDFIP1,
NDUFB1, NDUFS8, NEDD9, NEIL2, NEK5, NEU3, NEURL1B, NEUROD6, NFASC, NFATC3, NFE2L3, NFIB, NFIC, NFIX, NFKB1, NFKB2, NFKBIZ, NHERF1, NHSL2, NICN1, NIPAL4, NKPD1, NKX1-2, NKX2-3, NKX2-5,
NLK, NLRP5, NMD3, NME3, NME5, NOC2L, NOL4, NOL9, NOMO1, NPC1, NPEPPS, NPM1, NPNT, NQO1, NR2C2, NR2F6, NR4A1, NRBF2, NRF1, NRG4, NRIP2, NT5C2, NTM, NTN1, NTNG2,
NUDT18, NUDT3, NUMB, NUMBL, NXF3, NXN, NXNL2, NXPH2, OAS1, OBSCN, OLFM1, OLIG1, OMG, ONECUT2, OPRK1, OR10AD1, OR10J1, OR10K2, OR1L1, OR2B3, OR2K2, OR4K17, OR4N5, OR4Q3, OR6C2,
OR6C4, OR6C68, OR6V1, OR9A2, OSBPL5, OSCAR, OSR2, OTOS, OTUB1, OTUD7A, OVOL1, OVOL2, P2RX3, P2RX5, P2RY6, PACS1, PAEP, PAFAH2, PAG1, PAIP2, PAIP2B, PAK1, PANK4, PAPOLG, PAQR6,
PARP11, PARVB, PATE3, PAX5, PAX9, PCBD2, PCDH1, PCDH12, PCDHAC1, PCDHAC2, PCDHGC3, PCGF2, PCNA, PDCD6, PDCL3, PDE3B, PDE6B, PDE8B, PDIA2, PDIA4, PDLIM7, PDP1, PDRG1, PEBP4, PECR,
PFKFB3, PFKL, PGA5, PGC, PGRMC2, PGS1, PHIP, PHTF2, PIAS4, PIF1, PIGT, PIK3R1, PIK3R2, PIM1, PIP, PIP5K1C, PITPNM2, PIWIL1, PJA1, PKD1, PKN3, PLAC8, PLAGL1, PLCB4, PLCL2,
PLEKHA1, PLEKHG7, PLEKHH1, PLEKHO2, PLS3, PLXNA2, PLXNB1, PMP22, POFUT1, POLA2, POLD3, POLL, POLQ, POLR2A, POLR3K, POMC, POMGNT1, POTEA, POU3F1, POU4F3, PPA1, PPARD, PPEF2, PPIAL4C, PPIAL4G,
PPIB, PPM1A, PPM1E, PPME1, PPP1CB, PPP1R15B, PPP1R2, PPP1R3A, PPP1R3C, PPT1, PRAF2, PRB2, PRDM15, PRDX1, PRDX5, PRELP, PRG2, PRIM2, PRKAB1, PRKAR1B, PRKCZ, PRLHR, PRMT7, PROC, PROK1,
PROK2, PRPF38B, PRPF8, PRR15, PRR18, PRR22, PSG11, PSG2, PSG7, PSIP1, PSMB2, PSMC4, PSPC1, PSRC1, PTAFR, PTCH1, PTF1A, PTGDR, PTGS1, PTH2, PTK7, PTN, PTPN1, PTPN21, PTPN9,
PTPRM, PTTG1IP, PURA, PUS10, PWWP2A, PYHIN1, RAB11FIP5, RAB14, RAB22A, RAB33B, RAB35, RAB42, RAB4A, RAB7A, RAB8B, RAET1E, RAI1, RAMP1, RAP1GAP2, RARB, RASGRP1, RASL10B, RASSF2, RASSF8, RAVER2,
RBBP5, RBM17, RBM19, RBM5, RBX1, RCC1, RCL1, REEP1, REEP4, REL, RELA, RELT, RETNLB, RFC1, RFC2, RFK, RFT1, RGN, RGS4, RHCE, RHEB, RHOA, RHOB, RHOQ, RHOT2,
RHOU, RICTOR, RILPL2, RIMBP2, RIMBP3B, RIMS2, RMND1, RNASE12, RNF103, RNF168, RNF169, RNFT1, ROCK2, ROPN1L, RORB, RPAP3, RPL15, RPL37, RPP14, RPS14, RPS15, RPS27L, RPSA2, RPTN, RRM1,
RRM2B, RRP1B, RRP8, RSRC1, RTN2, RTN3, RUSC2, RWDD2A, S100A2, S100A6, S100Z, SACM1L, SAFB, SAMD11, SAMHD1, SAP30BP, SATB1, SAV1, SBF2, SBNO1, SCAND1, SCAP, SCAPER, SCARA5, SCG2,
SCGB1A1, SCGB1D4, SCLT1, SCMH1, SCN2B, SCN8A, SCNN1G, SCOC, SCPEP1, SCRT1, SCYL1, SDK2, SEC22B, SEC24A, SEC61A1, SEMA3B, SEMA6A, SEPHS1, SERBP1, SERGEF, SERPINA10, SERPINB6, SERPINB9, SERPINE3, SERTAD2,
SEZ6L, SF1, SFN, SGPP1, SGSM2, SGTA, SH2D6, SH3PXD2A, SH3RF3, SHC2, SHISA2, SHISA6, SHROOM1, SIAH1, SIDT1, SIGIRR, SIN3A, SIPA1, SIRPA, SIRT3, SIT1, SLC14A1, SLC15A1, SLC17A5, SLC19A1,
SLC1A1, SLC1A4, SLC22A10, SLC22A14, SLC22A23, SLC22A7, SLC24A1, SLC24A5, SLC25A12, SLC25A28, SLC25A33, SLC26A6, SLC2A14, SLC2A8, SLC35C1, SLC35F1, SLC36A4, SLC37A1, SLC39A11, SLC39A3, SLC39A5, SLC45A4, SLC46A1, SLC47A1, SLC4A5,
SLC4A8, SLC5A4, SLC67A1, SLC6A5, SLC6A7, SLC7A5, SLC7A8, SLFN12L, SLFN13, SMAP1, SMC2, SMG1, SMG6, SMOC1, SMOX, SMPDL3A, SNED1, SNIP1, SNN, SNRNP35, SNRPB2, SNRPE, SNTG2, SNX12, SNX13,
SNX18, SNX3, SNX31, SNX6, SOCS1, SOD2, SOD3, SOHLH1, SP100, SP4, SP8, SPARC, SPATA12, SPATA2, SPATA21, SPATA24, SPATA7, SPATA9, SPATC1, SPATS1, SPATS2, SPESP1, SPG21, SPINK1, SPINK2,
SPINT3, SPIRE1, SPON1, SPRED1, SPRY4, SPTA1, SPTAN1, SPTBN2, SRF, SRL, SRPK1, SRPK2, SRRM4, SSBP2, SSH2, SSTR1, SSTR4, ST6GAL1, ST8SIA3, ST8SIA5, STAM, STAT1, STAT5A, STAT5B, STH,
STK11, STK17A, STK24, STK36, STOX2, STUB1, STX18, STX2, SUCNR1, SULT6B1, SUN1, SYN2, SYNCRIP, SYNGR1, SYT5, SYT6, SYT7, TACSTD2, TADA2A, TAF15, TAL1, TAOK2, TAPBP, TAS1R2, TAT,
TATDN2, TBC1D12, TBC1D16, TBC1D22B, TBC1D5, TBCB, TBCE, TBPL1, TBX21, TBXAS1, TCEA3, TCF20, TCF7, TCF7L1, TEAD1, TEAD4, TECTA, TEF, TEKT2, TET3, TEX264, TFAP2B, TFCP2L1, TFDP3, TG,
TGFB2, TGIF1, TGOLN2, THAP9, THBS1, THEM4, THOC5, THRAP3, THRB, TIE1, TIMM10, TIMM13, TIMP2, TJP1, TK2, TKT, TLE6, TLK1, TLR2, TLR3, TM9SF2, TMC8, TMCC1, TMCO5A, TMED3,
TMED5, TMEM109, TMEM116, TMEM120A, TMEM127, TMEM132D, TMEM160, TMEM161A, TMEM185B, TMEM190, TMEM200B, TMEM212, TMEM215, TMEM222, TMEM37, TMEM40, TMEM41B, TMEM54, TMEM61, TMEM9, TMUB2, TNFRSF10B, TNFRSF13B, TNFRSF9, TNIK,
TNK1, TNN, TNPO1, TNPO3, TOLLIP, TOMM7, TP53BP2, TP53INP2, TPRG1, TRAF7, TRAPPC10, TRAPPC2, TRAPPC3, TRAPPC9, TREML1, TRH, TRIB1, TRIL, TRIM15, TRIM2, TRIM47, TRIM65, TRIM66, TRIM71, TRIM8,
TRIT1, TRMT11, TRNAU1AP, TROAP, TRPC1, TRPC6, TRPM2, TSHZ1, TSPAN14, TSPAN15, TSPAN18, TTBK2, TTC13, TTC16, TTC39B, TTC8, TTLL12, TTLL4, TTR, TTYH3, TUBB2A, TUBG2, TXN2, TXNRD3, UBA2,
UBASH3B, UBE2D2, UBE2L3, UBE2S, UBE2T, UBE2U, UBE2W, UBN1, UBXN4, UCK1, UCN2, ULK2, UMPS, UNC13D, UNC5B, UNC93B1, UNCX, UQCRC1, USP22, USP47, USP49, USP54, USP7, UTS2, VASN,
VCAN, VCP, VDAC1, VEGFA, VEZF1, VIM, VPS13B, VPS26B, VPS29, VPS33A, VSIG10L, VSTM2L, WARS2, WASF2, WBP2, WDR47, WDR72, WDR89, WDTC1, WFDC2, WFS1, WIPI2, WNT4, WNT5A, WNT6,
WNT9B, WRNIP1, WSB1, WSCD2, WT1, XKR8, XPNPEP1, XRRA1, XTBD1, YPEL1, YTHDF3, YWHAE, ZBED11, ZBED3, ZBTB17, ZBTB43, ZBTB5, ZBTB7B, ZBTB8A, ZCCHC3, ZDHHC12, ZDHHC19, ZDHHC4, ZFAND3, ZFP92,
ZFPM1, ZFYVE16, ZFYVE28, ZKSCAN1, ZKSCAN4, ZMPSTE24, ZMYND12, ZNF160, ZNF217, ZNF224, ZNF236, ZNF251, ZNF292, ZNF367, ZNF385A, ZNF414, ZNF445, ZNF469, ZNF473, ZNF480, ZNF510, ZNF561, ZNF562, ZNF573, ZNF608,
ZNF609, ZNF620, ZNF629, ZNF641, ZNF660, ZNF688, ZNF704, ZNF706, ZNF708, ZNF709, ZNF717, ZNF8, ZNF808, ZNF827, ZNF841, ZNF845, ZNF846, ZP2, ZP4, ZSCAN10
